Organism: Caenorhabditis elegans
Source: Alliance of Genome Resources curated wild-type expression

Genes expressed here (35):
- aakg-4 (CBS domain-containing protein): (Nematoda Life Stage, in situ reporter) PMID:24516399
- aakg-5 (CBS domain-containing protein): (Nematoda Life Stage, in situ reporter) PMID:24516399
- acy-1 (adenylate cyclase): (Nematoda Life Stage, in situ reporter) PMID:9724641
- cdc-25.4 (M-phase inducer phosphatase): (Nematoda Life Stage, in situ reporter) PMID:27770028
- clh-2 (Chloride channel protein): (Nematoda Life Stage, in situ reporter) PMID:11078724
- clr-1 (Receptor-type tyrosine-protein phosphatase;protein-tyrosine-phosphatase): (Nematoda Life Stage, in situ reporter) PMID:29742100
- drp-1 (Dynamin-1-like protein drp-1): (Nematoda Life Stage, in situ reporter) PMID:10619028
- egl-19 (Voltage-dependent L-type calcium channel subunit alpha): (Nematoda Life Stage, in situ reporter) PMID:9321386
- egl-21 (Carboxypeptidase E): (Nematoda Life Stage, in situ reporter) PMID:12657671
- egl-44 (TEA domain-containing protein;Transcription enhancer factor-like protein egl-44): (Nematoda Life Stage, in situ reporter) PMID:11274062
- exc-7 (RRM domain-containing protein): (Nematoda Life Stage, in situ reporter) PMID:10403820
- gly-12 (Alpha-1,3-mannosyl-glycoprotein 2-beta-N-acetylglucosaminyltransferase): (Nematoda Life Stage, in situ reporter) PMID:9867843
- gly-13 (Putative alpha-1,3-mannosyl-glycoprotein 2-beta-N-acetylglucosaminyltransferase): (Nematoda Life Stage, in situ reporter) PMID:9867843
- icd-1 (Transcription factor BTF3 homolog): (Nematoda Life Stage, immunohistochemistry) PMID:12944970
- ida-1 (Receptor-type tyrosine-protein phosphatase-like ida-1): (Nematoda Life Stage, in situ reporter) PMID:11206415
- klc-2 (Kinesin light chain): (Nematoda Life Stage, in situ reporter) PMID:15563606
- lis-1 (Lissencephaly-1 homolog): (Nematoda Life Stage, in situ reporter) PMID:11685578
- mau-2 (Maternal uncoordinated protein 2): (Nematoda Life Stage, northern) PMID:15539489
- mek-1 (Dual specificity mitogen-activated protein kinase kinase mek-1): (Nematoda Life Stage, in situ reporter) PMID:11013217
- mtm-6 (Phosphatidylinositol-3,5-bisphosphate 3-phosphatase MTMR6;phosphatidylinositol-3,5-bisphosphate 3-phosphatase): (Nematoda Life Stage, in situ reporter) PMID:25479419
- nhx-5 (Sodium/hydrogen exchanger): (Nematoda Life Stage, in situ reporter) PMID:12021279
- npr-1 (Neuropeptide receptor npr-1): (Nematoda Life Stage, in situ reporter) PMID:9741632
- pck-1 (Phosphoenolpyruvate carboxykinase): (Nematoda Life Stage, in situ reporter) PMID:32240955
- pes-7 (Calponin-homology (CH) domain-containing protein): (Nematoda Life Stage, in situ reporter) PMID:8364222
- ptc-3 (Protein patched homolog 3): (Nematoda Life Stage, in situ reporter) PMID:21215260
- rsbp-1 (Abi_C domain-containing protein): (Nematoda Life Stage, in situ reporter) PMID:22629462
- sel-2 (Putative neurobeachin homolog): (Nematoda Life Stage, in situ reporter) PMID:11997343
- sem-4 (Spalt-like protein sem-4): (Nematoda Life Stage, in situ reporter) PMID:10926783
- unc-116 (Kinesin heavy chain): (Nematoda Life Stage, in situ reporter) PMID:15563606
- unc-119 (Protein unc-119): (Nematoda Life Stage, in situ reporter) PMID:8996090; (Nematoda Life Stage, in situ reporter) PMID:8582641
- unc-16 (JNK-interacting protein): (Nematoda Life Stage, in situ reporter) PMID:11738026
- unc-53 (Adapter protein unc-53;Calponin-homology (CH) domain-containing protein): (Nematoda Life Stage, in situ reporter) PMID:12091307
- unc-63 (Acetylcholine receptor subunit alpha-type unc-63): (Nematoda Life Stage, in situ reporter) PMID:15280391
- unc-69 (Short coiled-coil protein;Short coiled-coil protein homolog): (Nematoda Life Stage, in situ reporter) PMID:16725058
- ZC443.3 (Glutamic acid-rich protein-like): (larva Ce, in situ reporter) PMID:20226563

Further genes annotated to more specific terms (230):
ins-26 ceh-48 tyra-3 unc-25 flp-7 acr-5 avr-15 plx-1 srab-23 ceh-6 unc-8 mec-1 pnc-1 acr-2 str-236 gpa-3 ins-3 lite-1 unc-46 srx-3 sra-11 C15C8.4 srz-13 acr-18 unc-9
hst-3.1 irx-1 ceh-44 kin-20 zig-4 sru-48 ins-6 srr-7 tba-2 lin-29 lgc-35 dgn-1 gly-2 flp-18 sng-1 pin-2 pag-3 ace-2 srz-104 ceh-88 srab-4 ddr-1 pxf-1 srb-16 unc-62
F56A8.3 angl-1 gcy-14 egl-5 ceh-38 daf-1 mab-5 zfh-2 hasp-1 sre-11 nmgp-1 jmjd-3.1 ceh-89 ced-4 pdf-2 lin-41 srd-32 ceh-30 dop-5 zig-2 sre-30 ceh-17 mbr-1 str-31 R02E12.4
zig-3 sra-36 srbc-52 R144.11 ceh-41 srxa-7 zig-1 cfi-1 clk-2 flp-5 dop-2 mec-3 unc-42 inx-18 cam-1 scd-2 unc-17 dbl-1 unc-30 alr-1 gcy-3 cwn-1 ins-4 hlh-29 srj-27
unc-103 nlp-7 pha-4 cho-1 srg-4 syg-2 flp-12 srsx-12 ceh-100 str-143 pdf-1 rap-2 snf-11 sre-52 ceh-14 rgs-8.1 ceh-39 riok-1 xrn-2 unc-7 ubc-1 set-2 daf-4 inx-17 srd-4
ace-4 nsy-7 str-247 eat-4 exp-1 cyp-14A3 flp-6 cog-1 odr-2 ina-1 che-7 ceh-13 gnrr-6 ceh-18 kal-1 ceh-82 sri-36 str-249 homt-1 kvs-4 zag-1 mig-13 ZK792.1 bnc-1 flp-3
srz-27 wdr-5.1 dve-1 flp-13 ceh-58 dkf-1 str-178 srab-12 srx-17 srj-5 tmed-4 lim-6 del-1 ced-10 inx-10 lev-8 srx-10 srsx-38 sri-12 grl-6 nhr-67 vab-15 nhr-22 seb-3 vab-3
ceh-21 srj-38 ntc-1 ceh-51 inx-7 kvs-1 mig-1 str-250 gcy-2 unc-6 ceh-20 coq-8 srz-54 lin-39 ceh-74 srg-39 unc-4 ser-1 srr-8 C35D10.12 efn-2 gcy-1 sqr-1 wrk-1 ace-3
srz-102 unc-47 paqr-2 srj-20 itr-1 zig-8 dop-3 unc-55 ins-5 cnd-1 npr-17 daf-28 alh-1 grd-6 ptl-1 mir-234 glr-4 zig-5 fmi-1 gpa-2 lin-11 nlp-14 srh-11 unc-3 inx-3
plr-1 ser-2 srsx-30 cox-11 let-2

Structure: preanal ganglion
ganglion anterior to the anus.
Identifier: WBbt:0005448
Parent terms: is a body ganglion
Child terms with annotated genes: preanal ganglion neuron (234)
